succinate dehydrogenase complex (ubiquinone)
Homo sapiens, Harmonizome dataset COMPARTMENTS Text-mining Protein Localization Evidence Scores

The enzyme that catalyzes the oxidation of succinate and ubiquinone to fumarate and ubiquinol; involved in aerobic respiration, repressed in anaerobic respiration. (Gene Ontology, GO_0045257)

Set type: cellular component
Association: protein-cellular component associations from automated text-mining of biomedical literature
Measurement: association by text-mining

Genes (14):
- SDHB (succinate dehydrogenase complex iron sulfur subunit B)
- SDHD (succinate dehydrogenase complex subunit D)
- SDHA (succinate dehydrogenase complex flavoprotein subunit A)
- SDHC (succinate dehydrogenase complex subunit C)
- SDHAF1 (succinate dehydrogenase complex assembly factor 1)
- SDHAF2 (succinate dehydrogenase complex assembly factor 2)
- MPV17 (mitochondrial inner membrane protein MPV17)
- EIF4G2 (eukaryotic translation initiation factor 4 gamma 2)
- RASSF1 (Ras association domain family member 1)
- MMD (monocyte to macrophage differentiation associated)
- CARTPT (CART prepropeptide)
- HTT (huntingtin)
- ESR2 (estrogen receptor 2)
- CS (citrate synthase)
